Set: striated muscle tissue development
Species: Homo sapiens
Database: Harmonizome dataset GO Biological Process Annotations 2023
Description: The process whose specific outcome is the progression of a striated muscle over time, from its formation to the mature structure. Striated muscle contain fibers that are divided by transverse bands into striations, and cardiac and skeletal muscle are types of striated muscle. Skeletal muscle myoblasts fuse to form myotubes and eventually multinucleated muscle fibers. The fusion of cardiac cells is very rare and can only form binucleate cells. (Gene Ontology, GO_0014706)
Link: http://amigo.geneontology.org/amigo/term/GO_0014706
Set type: biological process
Association: gene-biological process associations from curated gene annotations
Measurement: association by literature curation

Genes (15):
BMP5 BMP7 BMPR2 CSRP3 GATA5 MYL7 NDUFV2 PGM5 POLR2D PRMT1 SGCD SGCG SGCZ TAFAZZIN TBX2
